# Polycythemia vera

Organism: Homo sapiens
Source: Enrichr library PheWeb 2019
Set type: genes mapped to variants associated with a trait
Resource: http://pheweb.sph.umich.edu/

Genes (13):
ATP6AP2 CD9 FAM20C IGSF21 IGSF22 MITF NDUFB6 PDGFA RP11-307N16.6 SORCS1 SPATA13 SV2B TPTE
